hypertrophic cardiomyopathy 18
Rattus norvegicus, Rat Genome Database disease ontology annotations

A familial hypertrophic cardiomyopathy that has material basis in heterozygous mutation in the gene encoding phospholamban (PLN) on chromosome 6q22.1.

Identifier: DOID:0110324
Synonyms: cardiomyopathy familial hypertrophic 18; CMH18
Parent terms: is a familial hypertrophic cardiomyopathy
Evidence codes: ISO sequence orthology

Genes annotated directly (1):
- Pln (phospholamban): ISO from OMIM
